Organism: Gallus gallus
Source: miEAA, miRBase Seed family mature

microRNAs (1):
- gga-miR-3064-5p

microRNA set: GGCUGUU
